microRNA set: CAMKMT
Species: Homo sapiens
Database: miEAA, miRTarBase mature

microRNAs (1):
hsa-miR-26b-5p
